# PMC6399349-41467 2019 8823 MOESM5 ESM.xlsx-IL6 JAK STAT3 Plot WT Vs R206H-Core Enrichment Genes STAT3

Organism: Homo sapiens
Source: Enrichr library Rummagene transcription factors
Set type: gene sets mined from supplementary tables of open-access papers
Resource: https://rummagene.com/

Genes (25):
- A2M (alpha-2-macroglobulin)
- CBL (Cbl proto-oncogene)
- CD14 (CD14 molecule)
- CD44 (CD44 molecule (IN blood group))
- CRLF2 (cytokine receptor like factor 2)
- CSF1 (colony stimulating factor 1)
- FAS (Fas cell surface death receptor)
- HMOX1 (heme oxygenase 1)
- IFNGR2 (interferon gamma receptor 2)
- IL15RA (interleukin 15 receptor subunit alpha)
- IL1R1 (interleukin 1 receptor type 1)
- IL3RA (interleukin 3 receptor subunit alpha)
- IL7 (interleukin 7)
- IRF1 (interferon regulatory factor 1)
- ITGB3 (integrin subunit beta 3)
- MAP3K8 (mitogen-activated protein kinase kinase kinase 8)
- MYD88 (MYD88 innate immune signal transduction adaptor)
- OSMR (oncostatin M receptor)
- PIM1 (Pim-1 proto-oncogene, serine/threonine kinase)
- SOCS3 (suppressor of cytokine signaling 3)
- STAT1 (signal transducer and activator of transcription 1)
- STAT3 (signal transducer and activator of transcription 3)
- TNFRSF1A (TNF receptor superfamily member 1A)
- TNFRSF21 (TNF receptor superfamily member 21)
- TYK2 (tyrosine kinase 2)

Study: PMC6399349
